Disease: tubular adenocarcinoma
Species: Homo sapiens
Database: Alliance of Genome Resources disease annotations
Description: An adenocarcinoma that derives from epithelial cells originating in glandular tissue. The tumor has branched angular tubules embedded in a loose fibrous stroma.
Identifier: DOID:4929
Synonyms: tubular adenocarcinomas; tubular carcinoma; tubular carcinomas
Parent terms: is a adenocarcinoma
Child terms with annotated genes: gastric tubular adenocarcinoma (2)
Evidence codes: IEP expression pattern

Associated genes (1):
- ZFHX3 (zinc finger homeobox 3): marker, IEP PMID:28713972

Further genes annotated to more specific terms (2):
- GLI1 (GLI family zinc finger 1)
- SMO (smoothened, frizzled class receptor)
